protein localization to non-motile cilium
Sus scrofa, Gene Ontology annotations

A process in which a protein is transported to, or maintained in, a location within a non-motile cilium.

Identifier: GO:0097499
Parent terms: is a protein localization to cilium
Child terms with annotated genes: receptor localization to non-motile cilium (2); protein localization to photoreceptor outer segment (2)
Aspect: biological process
Evidence codes: IEA electronic annotation

Genes annotated directly: involved in, IEA (8):
GPR45, WDR35, WDR19, ARRB2, TULP3, ARRB1, IFT122, ARL6

Further genes annotated to more specific terms (4):
- ARL13A (ADP ribosylation factor like GTPase 13A)
- BBIP1 (BBSome interacting protein 1)
- PCARE (photoreceptor cilium actin regulator)
- ZDHHC3 (zinc finger DHHC-type palmitoyltransferase 3)
